regulation of cardiac muscle tissue development
Canis lupus familiaris, Gene Ontology annotations

Any process that modulates the frequency, rate or extent of cardiac muscle tissue development.

Identifier: GO:0055024
Synonyms: regulation of heart muscle development
Parent terms: is a regulation of striated muscle tissue development
Regulates: regulates cardiac muscle tissue development
Child terms with annotated genes: negative regulation of cardiac muscle tissue development (1)
Aspect: biological process
Evidence codes: IEA electronic annotation

Genes annotated directly (1):
- JPH2 (junctophilin 2): involved in, IEA

Further genes annotated to more specific terms (1):
FGF3
